Gene group: Non-receptor tyrosine kinases (NON-RTK)
Species: Drosophila melanogaster
Database: FlyBase gene groups
Identifier: FBgg0000245
Parent terms: subgroup of Tyrosine kinases (TK)

Members (12):
- Abl (Abl tyrosine kinase)
- hop (hopscotch)
- Fak (Focal adhesion kinase)
- Wee1 (Wee1 kinase)
- Btk (Bruton tyrosine kinase)
- Src42A (Src oncogene at 42A)
- Src64B (Src oncogene at 64B)
- Shark (SH2 ankyrin repeat kinase)
- Csk (C-terminal Src kinase)
- Ack (Activated Cdc42 kinase)
- Ack-like (Activated Cdc42 kinase-like)
- FER (FER tyrosine kinase)
